respiratory chain complex IV assembly
Caenorhabditis elegans, Gene Ontology annotations

The aggregation, arrangement and bonding together of a set of components to form respiratory chain complex IV (also known as cytochrome c oxidase), the terminal member of the respiratory chain of the mitochondrion and some aerobic bacteria. Cytochrome c oxidases are multi-subunit enzymes containing from 13 subunits in the mammalian mitochondrial form to 3-4 subunits in the bacterial forms.

Identifier: GO:0008535
Synonyms: cytochrome c oxidase complex assembly
Parent terms: is a cytochrome complex assembly
Child terms with annotated genes: mitochondrial respiratory chain complex IV assembly (11)
Aspect: biological process
Evidence codes: IBA biological aspect of ancestor; IEA electronic annotation

Genes annotated directly (3):
- coa-6 (Cytochrome c oxidase assembly factor 6 homolog;PRORP domain-containing protein): involved in, IEA; IBA
- coa-7 (Cytochrome c oxidase assembly factor 7 homolog): involved in, IBA
- sco-1 (Thioredoxin domain-containing protein): involved in, IEA

Further genes annotated to more specific terms (10):
- cox-18 (Cytochrome OXidase assembly protein)
- Y53F4B.14 (Protein PET100 homolog, mitochondrial;TPX2 domain-containing protein)
- cox-17 (Cytochrome c oxidase copper chaperone)
- cox-19 (CHCH domain-containing protein)
- T20D3.14 (CHCH domain-containing protein)
- cox-16 (Cytochrome c oxidase assembly protein COX16 homolog, mitochondrial)
- sft-1 (SURF1-like protein)
- coa-3 (Cytochrome c oxidase assembly factor 3)
- coa-1 (Cytochrome Oxidase Assembly subunits)
- coa-5 (Cytochrome c oxidase assembly factor 5)
